response to glycine
Mus musculus, Gene Ontology annotations

Any process that results in a change in state or activity of a cell or an organism (in terms of movement, secretion, enzyme production, gene expression, etc.) as a result of a glycine stimulus.

Identifier: GO:1905429
Synonyms: response to aminoacetic acid; response to aminoethanoic acid; response to Gly; response to glycin
Parent terms: is a response to amino acid; is a response to nitrogen compound; is a response to oxygen-containing compound
Child terms with annotated genes: cellular response to glycine (4)
Aspect: biological process
Evidence codes: ISO sequence orthology

Genes annotated directly (1):
- Grin1 (glutamate receptor, ionotropic, NMDA1 (zeta 1)): involved in, ISO

Further genes annotated to more specific terms (4):
Grin3b, Agap2, Gria2, Fyn
